brachyolmia
Homo sapiens, Alliance of Genome Resources disease annotations

An osteochondrodysplasia characterized by generalized platyspondyly without significant long bone abnormalities and short stature.

Identifier: DOID:0050690
Synonyms: brachyrachia
Parent terms: is a osteochondrodysplasia
Child terms with annotated genes: brachyolmia-amelogenesis imperfecta syndrome (1)
Evidence codes: IAGP association of genotype and phenotype

Associated genes (1):
- TRPV4 (transient receptor potential cation channel subfamily V member 4): implicated, IAGP

Further genes annotated to more specific terms (1):
- LTBP3 (latent transforming growth factor beta binding protein 3)
